# BT474

Organism: Homo sapiens
Source: Harmonizome dataset CCLE Cell Line Gene Expression Profiles
Set type: cell line
Association: gene-cell line associations by differential expression of gene across cell lines
Measurement: gene expression by microarray

High expression (464):
SMG8, STXBP4, SYNRG, YWHAB, MRPL45, RAE1, OR10J1, TOM1L1, PRR11, TCN1, MED1, NCOA6, SOCS7, PFDN4, SKA2, CRAT, LASP1, CLTC, CATSPERB, CCNG2, FBXL20, MRPL49, ZNF564, COX11, RAB22A,
RCHY1, TRPC4AP, CISD3, PIP4K2B, PAAF1, PGR, MUCL1, ZNF669, VCP, PIGU, ALDH3B2, ZBED6, TADA2A, USO1, EME1, PREX1, PSMB3, UQCC1, CTPS2, PCGF2, GSS, SDAD1, SNF8, FBXW2, MED24,
CWC25, THAP6, DYNLRB1, TRIM37, PHB1, RPL23, RAB3D, CYFIP1, MLLT6, BCAS1, CA5B, ALDH4A1, DUSP14, NAAA, DCXR, VPS37C, ACACA, STOML2, CRCP, MCM9, MRPL27, CALM1, TINF2, CSTF1, OTUB1,
GOLGA1, CSE1L, HEATR6, ZNF652, ITCH, STAC2, TUBD1, TBC1D30, TRMT112, AURKA, GGCT, LRRC59, SHANK2, TM7SF2, AMZ2P1, FAM209B, CLTC-IT1, UBE2Z, ZNF823, PANK3, DHX40, APPBP2, PIGO, ORMDL3, RPS6KB1,
TRUB2, BRINP2, EPN3, PSMD3, AFG3L2, CREB3L4, GTF2A1, CCT5, BCLAF3, EIF6, AGA, CHMP4A, DNAJC13, ANKRD40, STARD10, DLX3, UNC13B, ATG2A, PPEF2, MIPEP, ALOX15B, PRLR, TUBGCP5, NCOA3, PIP4P1,
MARK2, TTLL11, ZBTB6, ZNF649, TOX4, RAB6A, ZNHIT3, RTF2, ARHGEF26-AS1, DDX52, ZNF625, NUDT16, LOC440434, EMSY, METTL18, ZNF627, PPM1L, COX8A, DCPH1, ARRDC1, PTGES2, RWDD2A, DNAJC27-AS1, CT62, XYLT2,
RAD51C, CCNI, VAPB, ATMIN, IRX4, ATP5MC1, CEACAM7, ESCO1, SLC16A14, AHCTF1, CCDC121, EHMT1, BPIFA4P, ETNK2, STARD3, SNTN, MIMS2, ARSD, TRIM3, ING2, NDUFAF6, ESR1, SCYL1, GGPS1, KIF16B,
YPEL2, ARFGEF2, RAB14, RC3H2, USP32, SPOP, STAU1, SLC35D4, FANCG, NAALADL2, G3BP2, SRARP, CDK12, UPK1A, INSYN1, NRDE2, ZNF480, MRPL48, ACOT4, RBM18, ETFA, PDCD6, TFAP2C, NUDT16L1, ACSL1,
DDB1, TRPT1, DCAF11, FREM2, ACOT6, MARVELD3, ZFYVE21, DGLUCY, DEFB132, CPAMD8, ACSF2, MUC6, ASZ1, AP1G2, SCYL3, LOC100131347, TPPP, PSMD5, HEATR4, DDX27, PIGW, PGAP3, ABCA11P, SCGB2A2, HOXB7,
ARFIP2, KLF8, NCAM2, SIDT1, ZNF79, CCDC170, DHRS4-AS1, SPDEF, SIAH2, ZNF786, TGFB3, TFF1, PTCHD1, URM1, SCGB1D2, ANKRD30A, DHTKD1, STX16, TFF3, NR2F6, SET, PATZ1, MEGF9, LMX1B, ZC3H14,
ZNF124, FFAR2, NPY1R, RAB27B, TMEM86A, PDK2, FAM89B, SPATA20, RAI2, CYP4Z2P, RTN4RL1, GOLGA2, CALCOCO2, HOXB13, COQ5, CCDC110, ABCC11, S1PR3, LRP2, B3GALNT1, PKIA, MRTFB, GREB1, TMEM79, TRH,
THTPA, SMG5, TIMM10B, COA4, RABEP1, ZMYND11, HILPDA, AP4S1, CACYBP, SLC9A2, CCDC149, GGNBP2, PHEX, SCFD1, PRPF19, RYR3, SLC25A16, WWC3, ITPK1-AS1, ATP9A, HMGCS1, SEC16A, ZNRF2, DNASE2B, MACIR,
YTHDF1, SERINC3, FAM111B, ZCCHC2, MIEN1, STIP1, ERBB2, PCDHB4, ZNF175, MYO19, MSL3, PVALB, RNFT1, EFNA4, DOLK, SLC25A36, PLEKHF2, EFHD1, SRCIN1, FAM3B, FAM110B, ZNF704, LANCL2, DCAF4, MAT1A,
NIPSNAP2, TOB1, C1orf53, TBX3, HECTD1, TIGD3, CHD8, TRAPPC11, RAC3, PPP3CA, GNA13, KDM2A, LRRC58, AR, RBAK, MPPED2, PDHA1, HEY2, TOP6BL, NGDN, KAT5, CHST8, GRB7, BPIFB2, ZFR,
ZNF876P, MVD, CSAD, ZBTB41, GARNL3, PIP, RABGAP1, PTRH2, SLC24A3, BPIFB1, RHOB, PLA2G2A, KMT2C, PDK3, ABHD11, NDUFA8, GPR83, HPX, WDR5B, LUC7L3, LRFN2, ZC3H11A, CLDN8, FAM120AOS, GPC5,
F7, PWWP3B, SLC25A4, PPP6R3, IKZF3, CHRM1, SWSAP1, ANKRD30B, RFX1, GFM1, NPR3, ZNF350, DPF2, RALGPS1, VMP1, MB, ZNF410, INPP5J, RGL2, PNMT, C5AR2, MCF2L, UBC, EXD2, KPTN,
REEP1, ARHGEF37, DSCAM-AS1, EIF4G2, LOC100506974, RABL3, APOBEC3A, PCYT2, SETX, SYNPO2L, FBP1, MACROD1, CCDC125, ZNF615, RNF114, NDUFS8, KICS2, SLC19A2, MOCS3, AP1G1, TTPAL, HMX1, SYNE4, LIN7A, RHOT1,
ZFPL1, GPD1L, SLC2A10, NOL3, TC2N, CORO1B, CPLANE1, PRRC2B, MICAL2, DTWD2, NRK, OXA1L, ZNF664, NDUFS6, IRX5, TRIL, ANK3, DOP1A, MRPL16, SYNE2, ACAD9, TRAPPC6B, HCAR1, UCK1, MYRIP,
MVK, SLC25A44, CST4, IGFBP5, TRAPPC6A, SCGB2A1, TTC39A, NRCAM, ISOC1, ZNF695, PDLIM3, CALCR, ZNF398, MXRA5

Low expression (239):
FBXO38, AMPD2, MTG1, ERGIC3, NUCB1, PALS2, SLC25A3, SMIM20, IFT52, CDKN2A-AS1, OPN4, CHIC1, SPACA9, MS4A6E, EIF2S2, RPRD1B, SNUPN, LPCAT4, PPIB, BCCIP, IFT57, KRTAP2-2, LOC253044, EPB41L3, HCN1,
NECAB1, LRRC8C-DT, SYCE1, MGC15705, EIF2D, AGBL5, TOMM40L, NHEJ1, PLEKHG2, CNOT10, SPATA24, SPEM1, CAPN14, PDZD8, TNMD, TMCO1, GPR180, LINC00301, ZBTB7C-AS2, PLEKHO2, PXMP4, COQ10A, C9orf40, TSPAN3, HTR1D,
ST6GALNAC4, HSD3B2, UBA52, CMTM6, ENTREP3, C10orf88, HCG27, PHTF1, DSTNP2, SLC9A6, DMRT2, ESD, HS2ST1, MMGT1, PLA2G2F, SLC16A1, SLC13A2, RFX2, AHCY, SYNE3, CCNH, USP35, BRD10, LCP2, ECHDC1,
TOPORS, MAP7D3, SIX3, VIP, LOC339593, ADAMTS5, TRIM4, JAK2, CKB, EFHC1, ALKBH3, SLC38A10, PDE8A, CFAP36, RTKN, ST3GAL2, ACSL6, GRK5, BORCS8, ARPC5, TLN1, SPG11, SNHG11, DACT1, IGF2BP2,
CCDC82, STT3A, MPO, UBE2G2, RAB11FIP2, LOC100129617, ACTR5, HSD17B11, SH2B3, SDHAF3, RELB, STAT5A, SOX5, GH2, SCRN2, RNF145, NT5C1A, LOC100506351, ZNF572, HDAC5, SEC23IP, DCAF4L2, SEC14L1, ARHGAP23, MAB21L1,
NDRG3, OR51M1, TAC1, TTC14, MCF2, OR52D1, GLB1, ABCD2, RAB27A, ANP32E, WDR72, OSBPL3, CSF2, LYN, MAST3, HOXB8, RNF170, CWH43, SIGMAR1, NAB1, PGAP1, RTN4RL2, HLA-A, ARHGEF2, SCN3A,
RPN2, PNPLA6, AGPS, GLT8D2, NDUFB6, ZSCAN4, RP1, FER, GCLM, RIC1, IER5, LOC284788, ETAA1, PIDD1, RBP7, IGF2BP2-AS1, REG1B, XPNPEP1, CCDC171, LRRTM4, CFAP221, GNAO1, LGALS1, DCTD, SLITRK2,
ADTRP, ZNF511, MYF6, DISP2, GLT8D1, TIPE1, BTG4, DPH2, CTAG2, NUDT17, ADAMTS9-AS2, MVB12A, MSRA, TMEM31, DYDC2, SLC35G3, PDIA6, ABCA8, EML3, LOC338963, INHBE, TTTY10, MTHFD1L, OTULINL, TNFAIP3,
RPL3L, CHMP4B, PGLYRP4, EDDM3B, KCTD19, OSTCP1, FBXL19-AS1, TMEM266, DRC3, LINC01553, PCDHA6, DNALI1, MARVELD1, TMEM217, ITGA7, BCORL1, LOC100505685, IGF2BP3, PI4K2A, MFAP5, ELK4, PIGB, NTPCR, SH3TC1, PIM1,
DYNC1LI1, TMEM218, CAHM, FAM216A, HYAL6P, EIF3A, TAF1A, ZDHHC6, SF3B5, KHDC1L, RASAL1, LOC157273, WRAP53, SSR2
